Disease: developmental and epileptic encephalopathy 117
Species: Danio rerio
Database: Alliance of Genome Resources disease annotations
Description: A developmental and epileptic encephalopathy that is characterized by global developmental delay, hypotonia, delayed walking or inability to walk, and variably impaired intellectual development with poor or absent speech and that has material basis in heterozygous mutation in the SNAP25 gene on chromosome 20p11.
Identifier: DOID:0110683
Synonyms: CMS18; congenital myasthenic syndrome 18; congenital myasthenic syndrome 18 with intellectual disability and ataxia; DEE117
Parent terms: is a autosomal dominant disease; is a physical disorder; is a developmental and epileptic encephalopathy; is a congenital myasthenic syndrome
Evidence codes: IEA electronic annotation

Associated genes (2):
- snap25b (synaptosome associated protein 25b): implicated via orthology, IEA based on SNAP25 (Hsa)
- snap25a (synaptosome associated protein 25a): implicated via orthology, IEA based on SNAP25 (Hsa)
